Organism: Homo sapiens
Source: Harmonizome dataset Pathway Commons Protein-Protein Interactions
Set type: interacting protein
Association: protein-protein associations from low-throughput or high-throughput protein-protein interaction data
Measurement: association by data aggregation

Genes (14):
MIP, LHX1, EN2, NCOA1, PPARGC1B, AKT1, OTX2, ONECUT1, HOXA5, GSC, TLE1, FOXA1, TBP, CHUK

Gene list: FOXA2
forkhead box A2. This gene encodes a member of the forkhead class of DNA-binding proteins. These hepatocyte nuclear factors are transcriptional activators for liver-specific genes such as albumin and transthyretin, and they also interact with chromatin. Similar family members in mice have roles in the regulation of metabolism and in the differentiation of the pancreas and liver. This gene has been linked to sporadic cases of maturity-onset diabetes of the young. Transcript variants encoding different isoforms have been identified for this gene. [provided by RefSeq, Oct 2008] (NCBI Entrez Gene Database, 3170)
Link: http://www.ncbi.nlm.nih.gov/gene/3170
